# Congenital hepatic fibrosis

Organism: Homo sapiens
Source: Enrichr library Rare Diseases GeneRIF ARCHS4 Predictions
Set type: genes associated with a disease
Resource: https://www.ncbi.nlm.nih.gov/gene/about-generif

Genes (200):
DRC7, DNAH1, ATP9B, GOLGA2P5, DNAH10, STOML3, MMP19, FAM228B, FRMPD2, NEK11, IL10, CFLAR, LRRC23, ODAD1, FHAD1, RNF19B, HYDIN, ICAM1, CLN5, TTLL9, EFCAB6, CCDC40, LRRC10B, MAP3K19, TEX26,
CAPS, APOBEC4, ADGRE2, IFT172, CRACDL, KIF19, VWA3B, CLIC6, DNAI4, RPAP2, TSPAN19, B4GALNT2, SPAG17, ZC3H12A, CYB5R4, CCDC146, RP11-467J12.4, DNAH7, SLAMF7, KIAA2012, WDFY3, DNAH11, SPEF2, XAF1, CCDC125,
ERVW-1, FANK1, ALPK1, TPPP3, FAM81B, DHX58, TBC1D8, ROPN1L, DNAH5, APOL4, CIMAP3, DDX60L, CAPSL, ZMYND10, LOC102723475, PLEKHG7, KMO, NWD1, ALDH3B1, MS4A8, IL1RN, FAM216B, KIAA1328, IL27, TTC29,
LRRC71, DCDC2B, TMEM231, DUOX1, DRC1, CROCC2, KYNU, CCDC187, SPEF1, EFCAB12, XRN1, CDHR3, TNFAIP2, CFAP57, CFAP221, FNIP2, SOD2, EFHC1, CFAP45, RGL1, TEKT1, ECT2L, TNF, UBXN10, CCDC30,
NIPAL4, PARP14, CLMN, CFAP46, RSPH4A, SYNE1, CFAP47, CYP2F1, SAXO2, TCTN1, CD274, ZBBX, SPAG6, GBP4, LDLRAD1, P2RX7, CCDC78, LILRB4, CFAP43, CFAP100, RGS22, C7orf57, CIMIP1, FOXJ1, AMPD3,
DNAH6, TMEM232, CCDC17, NEURL3, C11orf16, DNAH12, CIBAR2, DNAH2, CFAP157, PFKFB3, TNIP3, GBP1, HOATZ, CLXN, DNAI2, ACOT11, RSPH1, ACOD1, CCDC190, DNAH9, CFAP99, ABCA13, TEX9, CFAP263, CFAP69,
ODF2L, CD164L2, CYP4B1, DNAAF1, HIPK3, NEK10, TIGD1, TRAF1, ADGB, MORN5, STK33, CFAP65, PTGS2, TTC21A, APOL6, DRC3, FBXO15, SCGB1A1, HCAR2, CXCL17, GAS2L2, AGBL2, INTU, SPMIP6, CNGA4,
CR392000.1, DNAH3, ARMC3, ODAD2, FAM241A, WDR38, FRK, C1orf87, SNTN, LRRC46, DTHD1, CFAP91, DNAI1, CFAP52, CFAP54, CFAP44, FFAR3, CFAP70, PLEKHS1, CCDC33, SPATA18, TOGARAM2, MX2, CCDC122, VWA3A
